Organism: Homo sapiens
Source: miEAA, GO Annotations indirect mature

microRNAs (10):
hsa-miR-3133 hsa-miR-514a-3p hsa-miR-514b-3p hsa-miR-142-3p hsa-miR-4668-5p hsa-miR-3978 hsa-miR-890 hsa-miR-3148 hsa-miR-6124 hsa-miR-4511

microRNA set: sulfonylurea receptor activity (GO:0008281)
